Organism: Mus musculus
Source: Alliance of Genome Resources disease annotations
Evidence codes: IEA electronic annotation

Associated genes (1):
- Fsd1l (fibronectin type III and SPRY domain containing 1-like): implicated via orthology, IEA based on FSD1L (Hsa)

Disease: neurodevelopmental disorder with seizures, spastic tetraparesis, and vision impairment
An autosomal recessive intellectual developmental disorder characterized by severe intellectual disability, spastic tetraparesis, reduced vision, and epilepsy, associated with severe hydrocephalus, corpus callosum agenesis/hypoplasia, mild ventricular dilation, optic nerve hypoplasia, and white matter reduction that has material basis in homozygous or compound heterozygous mutation in the FSD1L gene on chromosome 9q31.
Identifier: DOID:0070818
Synonyms: NEDSTV
Parent terms: is a autosomal recessive intellectual developmental disorder; is a epilepsy; is a Vision Disorders; is a Developmental Disabilities
